microRNA set: Breast cancer
Species: Rattus norvegicus
Database: miEAA, MNDR mature

microRNAs (1):
- rno-miR-29b-3p
